# GATA6 (GATA binding protein 6)

Organism: Homo sapiens
Source: ChEA3 tissue library, all tissues
Content: genes co-expressed with the factor in samples of this tissue

Co-expressed genes (300):
FAM151A RHOBTB3 GATA4 HSD3B2 DNAJC15 PRAMEF18 DHCR24 CYP26A1 KHDC1L RP11-88I21.1 CCKBR PKP2 PRAMEF19 SLCO2A1 C7 CER1 ARGFX FOXR1 PRAMEF20 DPRX P3H2 MYOCD STAR BIK ZNF280A
SCARB1 C3orf36 GATA5 MRO HSD11B1 HDGFL1 IL6ST CH507-9B2.2 MMP15 NKX2-5 GNA11 LRIG3 NPPB DUXA FERMT2 RP11-415I12.2 TMEM92 PDCL3 BMP2 SFRP5 SMAD6 SMARCA1 CDX2 B4GALNT3 INHA
CYP11B1 SLC47A1 LIFR FGF17 ARHGAP42 MYBPC3 RP11-265D19.6 LAPTM4B ACE2 KHDC1P1 JCAD NEURL1B HSPB7 PRAMEF27 CSDC2 TBX20 SLC5A1 MYH6 MYL7 GSC POPDC2 LGR4 USH1C GUCY2C ENPEP
HTRA3 EPCAM TRIM60 CYP11A1 CDHR5 ZNF723 CLRN3 RFPL2 SLC6A8 KCNQ1 HAS2 NEBL NR5A1 LEFTY2 PLN TBX3 LAMA2 MYO1A RDX RP11-758I14.3 NUDT4 FHOD3 MYZAP MEP1A SLC6A19
GRAMD1B MYO5B TNNI3 PRAMEF17 BAIAP2L2 PLSCR2 ITGA9 ADCY6 MISP SLC39A5 FHL2 PLEKHA7 PTPRH PRR15L CYP17A1 ADCY10 PORCN BRDT ZNF703 AADAC PRAP1 DKK4 MOGAT2 C1QTNF1 HEPH
DPEP1 NR5A2 GUCA2A TPRX1 LAMB1 FCGBP CGN KLF5 TECRL CDHR2 SERHL2 MYL4 TAS1R1 CLCA1 AMN CTSV LAMB2 CDX1 CLDN7 HNF4A ISX SLC41A1 CGNL1 MAGEB17 GPC6
HHLA2 XPNPEP2 REEP6 GIP NHERF4 AGL MYL3 PDLIM5 PRSS8 EPS8L3 CDH17 ITLN2 AOC1 ALDOB RYR2 SI PHGR1 ENTPD8 LGALS4 CES2 SH3RF2 ANKRD1 RP11-807H22.5 LRRN4 MUC13
FUT3 COL5A2 PGM5 SORBS2 SLC2A3 PTGR1 CHST3 CCDC141 C2CD2 SCN5A ROR2 VIL1 CCDC68 PRAMEF6 SLC46A3 NPY6RP C11orf96 NR1H4 SH3D19 MYO1D SHB OVOL2 TSPAN8 DACT2 YPEL2
TMIGD1 PLS1 TRIM61 BTNL3 TNNT2 CYP21A2 GBA3 SLC28A3 SEPTIN10 SLC13A2 DSG2 ALPK3 CCNE1 ADAMTS9 ALPK2 NMNAT1P3 PLAAT5 LAMA1 RBP2 SELENOP CDK16 SERINC5 CYP2J2 PPP1R12B GPA33
CPO CREB3L3 AMOTL1 RP11-554D14.4 HAND1 ZNF679 ARHGEF16 TCEAL9 APOA4 GRPR ACE HKDC1 SMYD2 TAFA3 DLC1 MYOZ2 MTTP KRT20 SMYD1 ATP8B1 TMEM54 GASK1B FOXC1 MT-ND1 FDX1
ZSCAN5B SLC10A2 ARL4D APOBEC1 CLIC5 GUCA2B SLC5A9 RHOU TJP1 ZG16 DEFA6 PDLIM1 WWC2 MYL9 MALL ACOX3 DEFA5 DPPA3P2 PALM2AKAP2 HDHD3 AVPR1A SRPX OAT PRSS35 MEP1B
BAIAP2L1 TMEM37 CDC42EP5 ARSL PTPN21 TSPAN9 C11orf86 MAOA RIPPLY1 FABP2 UNC5CL TGFBR3 HEG1 LGR5 PRAMEF22 C1orf115 PHACTR2 MGAT4B ATP4B COLEC12 GNG12 DCPH1 CTNND1 RBPMS2 RAB17
